# embryonic organ morphogenesis (GO:0048562)

Organism: Caenorhabditis elegans
Source: WormEnrichr library GO Biological Process GeneRIF Predicted zscore
Set type: genes predicted for the term from their co-expression with genes already linked to it

Genes (200):
aat-3, afd-1, agr-1, ajm-1, alg-1, apa-2, arrd-4, atf-2, atgp-1, B0198.3, B0228.6, B0393.5, bam-2, C05E11.3, C06B8.7, C08G9.2, C44H9.7, cam-1, cbp-1, cdh-3, cdh-5, cdh-9, ced-11, ceh-20, ceh-22,
ceh-6, cest-17, chd-3, chd-7, chts-1, clc-6, clc-8, clec-78, cnt-2, coh-1, col-121, col-76, crb-1, cutl-28, cutl-9, D2005.6, daf-19, ddr-1, ddr-2, dep-1, dex-1, dgn-1, dip-2, dlg-1, dma-1,
dpy-17, dyf-7, dys-1, ebax-1, egl-30, egl-44, egl-46, ephx-1, eri-12, exc-7, F10G8.8, F11D5.1, F13E9.11, F14B4.1, F14B8.5, F20C5.6, F25F8.1, F26E4.7, F26F12.3, F46H5.4, F47G4.4, F52G3.1, F53B3.3, F53B3.5, F59B2.8,
fln-2, fmi-1, frm-2, gap-2, gei-4, gid-2, gldi-9, gogo-1, grdn-1, hbl-1, hch-1, hlb-1, hmr-1, hpk-1, hst-3.2, hum-4, ifa-3, igcm-1, igcm-2, igcm-3, jac-1, jmjd-3.1, K01A2.3, K09F5.6, K10D3.4,
kal-1, lam-2, ldb-1, let-4, let-526, lgl-1, lin-17, lin-59, lrch-1, lron-1, lron-11, mab-20, madd-2, magi-1, mec-8, mig-10, mig-38, mig-6, miz-1, mps-2, myrf-2, nab-1, ncam-1, ncx-3, nep-16,
nlr-1, noah-1, noah-2, nsy-4, osg-1, pdi-2, pha-4, plx-2, pros-1, ptp-1, ptp-3, ptr-25, ptrn-1, R03H10.2, R09E10.5, rga-2, rga-9, rgl-1, rhgf-2, rig-1, rrc-1, rsf-1, sax-3, scd-1, sdn-1,
sdpn-1, set-19, set-20, sfrp-1, shn-1, sma-9, snf-1, spc-1, sup-26, sup-37, syd-2, syd-9, syg-1, syg-2, T04F8.9, T09B4.5, T19C4.1, tag-278, tbx-2, ten-1, tln-1, toca-1, tol-1, tsp-14, tsp-17,
ttx-1, ttyh-1, twf-2, unc-115, unc-44, unc-5, unc-53, unc-70, unc-73, unc-83, vab-3, vav-1, W01C8.5, W03G11.4, W04A8.4, Y39G10AR.11, Y47G6A.32, Y64G10A.7, Y75B8A.6, zag-1, zfp-1, ZK287.1, ZK512.1, zoo-1, ztf-6
